# Visual seizure

Organism: Homo sapiens
Source: DisGeNET, all sources
Class: Disease or Syndrome

Score 0.3 or more (101):
- ABAT (4-aminobutyrate aminotransferase)
- ALAD (aminolevulinate dehydratase)
- APEX1 (apurinic/apyrimidinic endodeoxyribonuclease 1)
- CHRNA3 (cholinergic receptor nicotinic alpha 3 subunit)
- ABCC2 (ATP binding cassette subfamily C member 2)
- DRD3 (dopamine receptor D3)
- IL1B (interleukin 1 beta)
- KCNJ11 (potassium inwardly rectifying channel subfamily J member 11)
- MECP2 (methyl-CpG binding protein 2)
- MT3 (metallothionein 3)
- NGFR (nerve growth factor receptor)
- NPY (neuropeptide Y)
- PTGS2 (prostaglandin-endoperoxide synthase 2)
- HCN1 (hyperpolarization activated cyclic nucleotide gated potassium channel 1)
- ACAT1 (acetyl-CoA acetyltransferase 1)
- ACHE (acetylcholinesterase (Yt blood group))
- ADCYAP1 (adenylate cyclase activating polypeptide 1)
- ADORA2A (adenosine A2a receptor)
- ADRA1B (adrenoceptor alpha 1B)
- AGT (angiotensinogen)
- ALPL (alkaline phosphatase, biomineralization associated)
- APOE (apolipoprotein E)
- ATP7A (ATPase copper transporting alpha)
- BCHE (butyrylcholinesterase)
- BDNF (brain derived neurotrophic factor)
- CAT (catalase)
- CCK (cholecystokinin)
- CHAT (choline O-acetyltransferase)
- CHRM1 (cholinergic receptor muscarinic 1)
- CHRNA4 (cholinergic receptor nicotinic alpha 4 subunit)
- CHRNA5 (cholinergic receptor nicotinic alpha 5 subunit)
- CHRNA7 (cholinergic receptor nicotinic alpha 7 subunit)
- CHRNB4 (cholinergic receptor nicotinic beta 4 subunit)
- CLU (clusterin)
- CNR1 (cannabinoid receptor 1)
- CRH (corticotropin releasing hormone)
- CYP11A1 (cytochrome P450 family 11 subfamily A member 1)
- DRD1 (dopamine receptor D1)
- DRD2 (dopamine receptor D2)
- FAAH (fatty acid amide hydrolase)
- FGF2 (fibroblast growth factor 2)
- FOXG1 (forkhead box G1)
- FOS (Fos proto-oncogene, AP-1 transcription factor subunit)
- GABRA5 (gamma-aminobutyric acid type A receptor subunit alpha5)
- GAD2 (glutamate decarboxylase 2)
- GAMT (guanidinoacetate N-methyltransferase)
- GNB3 (G protein subunit beta 3)
- GRIK1 (glutamate ionotropic receptor kainate type subunit 1)
- HTR1A (5-hydroxytryptamine receptor 1A)
- HTR1B (5-hydroxytryptamine receptor 1B)
- IDH2 (isocitrate dehydrogenase (NADP(+)) 2)
- IFNB1 (interferon beta 1)
- IL6 (interleukin 6)
- IMPA1 (inositol monophosphatase 1)
- INS (insulin)
- KCNA2 (potassium voltage-gated channel subfamily A member 2)
- KCNQ2 (potassium voltage-gated channel subfamily Q member 2)
- LEP (leptin)
- LETM1 (leucine zipper and EF-hand containing transmembrane protein 1)
- NGF (nerve growth factor)
- NOS1 (nitric oxide synthase 1)
- NOS2 (nitric oxide synthase 2)
- OPRK1 (opioid receptor kappa 1)
- OPRM1 (opioid receptor mu 1)
- OXT (oxytocin/neurophysin I prepropeptide)
- PAM (peptidylglycine alpha-amidating monooxygenase)
- PDYN (prodynorphin)
- POLG (DNA polymerase gamma, catalytic subunit)
- POMC (proopiomelanocortin)
- PRKCD (protein kinase C delta)
- PVALB (parvalbumin)
- REST (RE1 silencing transcription factor)
- SLC1A1 (solute carrier family 1 member 1)
- SLC2A1 (solute carrier family 2 member 1)
- SLC6A1 (solute carrier family 6 member 1)
- SLC6A2 (solute carrier family 6 member 2)
- SLC8A1 (solute carrier family 8 member A1)
- SLC8A3 (solute carrier family 8 member A3)
- SOD2 (superoxide dismutase 2)
- SST (somatostatin)
- SSTR2 (somatostatin receptor 2)
- CDKL5 (cyclin dependent kinase like 5)
- SYN2 (synapsin II)
- TBCD (tubulin folding cofactor D)
- TCF4 (transcription factor 4)
- TRH (thyrotropin releasing hormone)
- TSC1 (TSC complex subunit 1)
- TSC2 (TSC complex subunit 2)
- SLC30A1 (solute carrier family 30 member 1)
- MPDZ (multiple PDZ domain crumbs cell polarity complex component)
- NRP2 (neuropilin 2)
- SIGMAR1 (sigma receptor chaperone 1)
- PNKP (polynucleotide kinase 3'-phosphatase)
- GHRL (ghrelin and obestatin prepropeptide)
- RBFOX1 (RNA binding fox-1 homolog 1)
- CNNM2 (cyclin and CBS domain divalent metal cation transport mediator 2)
- PLPPR1 (phospholipid phosphatase related 1)
- SLC17A7 (solute carrier family 17 member 7)
- SLC12A5 (solute carrier family 12 member 5)
- MIB1 (MIB E3 ubiquitin protein ligase 1)
- PIGM (phosphatidylinositol glycan anchor biosynthesis class M)

Score 0.1 to 0.3 (108):
AIF1 APAF1 FAS BAD CCND1 HCN2 C7 CASP1 CCNB1 CSTB DCX NQO1 DUSP1 DUSP6 EGR1 ENDOG ENO2 EPO ERBB4 FGFR1 GABBR1 GAP43 GJA1 GLUD1 GLUL
GRIA1 GRIK5 NR3C1 GRM8 HDAC2 NRG1 HSPA5 IFNG IL6R IL6ST KCNA1 MARCKS MAP1B MBD1 MAP3K5 MSH2 MT-CYB NCF2 NFE2L2 NPY1R NPY5R NRGN PAFAH1B1 REG3A PAWR
PCSK1 PDE4A PDGFB ABCB1 PLD1 PLD2 PLP1 PTN PTPRZ1 RRM1 S100B SCN2B CCL5 SH3GL2 SLC6A11 SLC12A2 SMO SPP1 SREBF2 ABCC8 SYT1 SYT4 TACR3 TNF TNFRSF1A
TNFRSF1B VDAC1 VDAC2 VIP VTN WFS1 WNT2 XRCC1 YWHAB YWHAZ FOSL1 MBD2 NEURL1 ADAMTS1 BAG3 GJB6 SLC38A3 CIT HRH3 DKK1 ARC BRD1 CNTNAP2 BEX3 KDM3B
MBD3 SLC38A2 ANKH RTN4 MARCKSL1 SLC38A1 PRICKLE1 SYT10

UMLS: C0270824
